CERS5
Homo sapiens, miEAA, NPInter mature

microRNAs (13):
hsa-miR-1271-3p, hsa-miR-3064-3p, hsa-miR-6088, hsa-miR-6504-3p, hsa-miR-18b-5p, hsa-miR-4735-5p, hsa-miR-299-3p, hsa-miR-18a-3p, hsa-miR-27b-3p, hsa-miR-96-5p, hsa-miR-143-3p, hsa-miR-4770, hsa-miR-129-5p
